Organism: Homo sapiens
Source: miEAA, miRWalk GO mature

microRNAs (183):
hsa-let-7a-5p, hsa-let-7b-5p, hsa-let-7c-5p, hsa-let-7e-5p, hsa-let-7f-5p, hsa-let-7g-5p, hsa-miR-1-3p, hsa-miR-100-5p, hsa-miR-101-3p, hsa-miR-103a-3p, hsa-miR-106a-5p, hsa-miR-106b-5p, hsa-miR-107, hsa-miR-10a-5p, hsa-miR-10b-5p, hsa-miR-1180-3p, hsa-miR-122-5p, hsa-miR-1226-3p, hsa-miR-1229-3p, hsa-miR-124-3p, hsa-miR-1250-5p, hsa-miR-125a-5p, hsa-miR-125b-5p, hsa-miR-126-3p, hsa-miR-1260b,
hsa-miR-128-3p, hsa-miR-1296-5p, hsa-miR-1301-3p, hsa-miR-130a-3p, hsa-miR-130b-3p, hsa-miR-130b-5p, hsa-miR-132-3p, hsa-miR-133a-3p, hsa-miR-137-3p, hsa-miR-140-3p, hsa-miR-142-3p, hsa-miR-143-3p, hsa-miR-145-5p, hsa-miR-146a-5p, hsa-miR-146b-5p, hsa-miR-148a-3p, hsa-miR-148b-3p, hsa-miR-149-5p, hsa-miR-151a-5p, hsa-miR-155-5p, hsa-miR-15a-5p, hsa-miR-15b-3p, hsa-miR-15b-5p, hsa-miR-16-5p, hsa-miR-17-3p,
hsa-miR-17-5p, hsa-miR-181a-5p, hsa-miR-181c-5p, hsa-miR-181d-5p, hsa-miR-182-5p, hsa-miR-183-5p, hsa-miR-185-5p, hsa-miR-186-5p, hsa-miR-187-3p, hsa-miR-18a-3p, hsa-miR-18a-5p, hsa-miR-192-5p, hsa-miR-193b-3p, hsa-miR-194-5p, hsa-miR-195-5p, hsa-miR-196a-5p, hsa-miR-196b-5p, hsa-miR-197-3p, hsa-miR-19a-3p, hsa-miR-19b-3p, hsa-miR-200a-3p, hsa-miR-200b-3p, hsa-miR-200c-3p, hsa-miR-204-5p, hsa-miR-205-5p,
hsa-miR-20a-5p, hsa-miR-21-5p, hsa-miR-211-5p, hsa-miR-214-3p, hsa-miR-215-5p, hsa-miR-216a-5p, hsa-miR-217-5p, hsa-miR-218-5p, hsa-miR-22-3p, hsa-miR-22-5p, hsa-miR-221-3p, hsa-miR-222-3p, hsa-miR-223-3p, hsa-miR-224-5p, hsa-miR-23a-3p, hsa-miR-23b-3p, hsa-miR-24-3p, hsa-miR-25-3p, hsa-miR-26a-5p, hsa-miR-26b-5p, hsa-miR-27a-3p, hsa-miR-27b-3p, hsa-miR-28-5p, hsa-miR-296-3p, hsa-miR-29a-3p,
hsa-miR-29b-3p, hsa-miR-29c-3p, hsa-miR-301a-3p, hsa-miR-30a-3p, hsa-miR-30a-5p, hsa-miR-30b-5p, hsa-miR-30c-1-3p, hsa-miR-30c-2-3p, hsa-miR-30c-5p, hsa-miR-30d-5p, hsa-miR-30e-5p, hsa-mir-31, hsa-miR-31-3p, hsa-miR-31-5p, hsa-miR-32-5p, hsa-miR-320a-3p, hsa-miR-320b, hsa-miR-320c, hsa-miR-324-3p, hsa-miR-324-5p, hsa-miR-330-3p, hsa-miR-331-3p, hsa-miR-335-5p, hsa-miR-337-3p, hsa-miR-339-5p,
hsa-miR-33a-5p, hsa-miR-340-3p, hsa-miR-340-5p, hsa-miR-342-3p, hsa-miR-34a-5p, hsa-miR-361-3p, hsa-miR-361-5p, hsa-miR-3619-5p, hsa-miR-363-3p, hsa-miR-365a-3p, hsa-miR-373-3p, hsa-miR-374b-5p, hsa-miR-375-3p, hsa-miR-378a-5p, hsa-miR-3934-5p, hsa-miR-421, hsa-miR-423-3p, hsa-miR-423-5p, hsa-miR-425-5p, hsa-miR-451a, hsa-miR-454-3p, hsa-miR-455-3p, hsa-miR-455-5p, hsa-miR-484, hsa-miR-497-5p,
hsa-miR-500a-3p, hsa-miR-501-5p, hsa-miR-505-3p, hsa-miR-505-5p, hsa-miR-518b, hsa-miR-589-3p, hsa-miR-608, hsa-miR-615-3p, hsa-miR-622, hsa-miR-652-3p, hsa-miR-7-5p, hsa-miR-708-5p, hsa-miR-744-5p, hsa-miR-760, hsa-miR-769-3p, hsa-miR-769-5p, hsa-miR-877-3p, hsa-miR-877-5p, hsa-miR-9-5p, hsa-miR-92a-1-5p, hsa-miR-92a-3p, hsa-miR-92b-3p, hsa-miR-93-3p, hsa-miR-93-5p, hsa-miR-935,
hsa-miR-940, hsa-miR-942-5p, hsa-miR-96-5p, hsa-miR-98-5p, hsa-miR-99a-3p, hsa-miR-99a-5p, hsa-miR-99b-3p, hsa-miR-99b-5p

microRNA set: GO0003924 gtpase activity
